Phenotype: Elevated urinary xanthurenic acid level
Species: Homo sapiens
Database: Human Phenotype Ontology gene annotations
Description: The amount of xanthurenic acid in the urine, normalized for urine concentration, is above the upper limit of normal.
Identifier: HP:6000121
Parent terms: is a Elevated urinary carboxylic acid

Genes with this phenotype in their diseases (1):
- KYNU (kynureninase): encephalopathy due to hydroxykynureninuria (OMIM:236800, 1/1)
